Organism: Homo sapiens
Source: miEAA, GO Annotations indirect mature

microRNAs (54):
- hsa-miR-106a-5p
- hsa-miR-106b-5p
- hsa-miR-10a-5p
- hsa-miR-10b-5p
- hsa-miR-150-5p
- hsa-miR-17-5p
- hsa-miR-186-3p
- hsa-miR-20a-5p
- hsa-miR-20b-5p
- hsa-miR-29a-5p
- hsa-miR-302a-3p
- hsa-miR-302b-3p
- hsa-miR-302c-3p
- hsa-miR-302d-3p
- hsa-miR-302e
- hsa-miR-3149
- hsa-miR-3152-3p
- hsa-miR-329-3p
- hsa-miR-339-5p
- hsa-miR-362-3p
- hsa-miR-3620-3p
- hsa-miR-372-3p
- hsa-miR-373-3p
- hsa-miR-3934-5p
- hsa-miR-3941
- hsa-miR-4282
- hsa-miR-449b-3p
- hsa-miR-455-3p
- hsa-miR-4694-5p
- hsa-miR-4731-5p
- hsa-miR-484
- hsa-miR-500b-3p
- hsa-miR-5089-5p
- hsa-miR-512-3p
- hsa-miR-519d-3p
- hsa-miR-520a-3p
- hsa-miR-520b-3p
- hsa-miR-520c-3p
- hsa-miR-520d-3p
- hsa-miR-520e-3p
- hsa-miR-520g-3p
- hsa-miR-520h
- hsa-miR-526b-3p
- hsa-miR-552-3p
- hsa-miR-5589-5p
- hsa-miR-603
- hsa-miR-619-5p
- hsa-miR-6504-3p
- hsa-miR-6506-5p
- hsa-miR-6773-3p
- hsa-miR-6879-3p
- hsa-miR-7151-3p
- hsa-miR-8485
- hsa-miR-93-5p

microRNA set: negative regulation of hematopoietic stem cell differentiation (GO:1902037)
